# positive regulation of neuron maturation

Organism: Gallus gallus
Source: Gene Ontology annotations
Aspect: biological process
Evidence codes: IEA electronic annotation

Any process that activates or increases the frequency, rate or extent of neuron maturation.

Genes annotated directly (1):
- MAP3K13 (mitogen-activated protein kinase kinase kinase 13): involved in, IEA

Identifier: GO:0014042
Synonyms: up regulation of neuron maturation; up-regulation of neuron maturation; upregulation of neuron maturation
Parent terms: is a regulation of neuron maturation; is a positive regulation of cell maturation
Regulates: positively regulates neuron maturation
